# dienestrol

Organism: Homo sapiens
Source: DSigDB
Evidence: approved drug, ChEMBL activity

Targets (6):
- ALOX15B (arachidonate 15-lipoxygenase type B): Potency 15848.9 nM
- ESR1 (estrogen receptor 1): EC50 13241.5 nM
- ADRB2 (adrenoceptor beta 2): Potency 1458.1 nM
- ALOX15 (arachidonate 15-lipoxygenase): Potency 25118.9 nM
- CYP3A4 (cytochrome P450 family 3 subfamily A member 4): Potency 7943.3 nM
- GMNN (geminin DNA replication inhibitor): Potency 4610.9 nM
